Organism: Homo sapiens
Source: GenCC gene-disease validity submissions

Genes (1):
- AGO2 (argonaute RISC catalytic component 2): definitive (autosomal dominant, ClinGen) PMID:14703574 PMID:19888420; strong (autosomal dominant, Illumina) PMID:33199684; strong (autosomal dominant, Labcorp Genetics (formerly Invitae)) PMID:33199684; strong (autosomal dominant, PanelApp Australia) PMID:33199684

Disease: Lessel-Kreienkamp syndrome
Identifier: MONDO:0030897
